congenital disorder of glycosylation Ib
Rattus norvegicus, Rat Genome Database disease ontology annotations

A congenital disorder of glycosylation I that is characterized by protein-losing enteropathy, cyclic vomiting, profound hypoglycemia, failure to thrive, liver fibrosis, protein-losing enteropathy with hypoalbuminaemia, life-threatening intestinal bleeding of diffuse origin, protein C and S deficiency, low anti-thrombine III levels and has material basis in compound heterozygous mutation in the gene encoding mannosephosphate isomerase on chromosome 15q24.

Identifier: DOID:0080554
Synonyms: carbohydrate-deficient glycoprotein syndrome type 1B; CDG1B; CDG, GASTROINTESTINAL TYPE; CDG Ib; CDGIb; congenital disorder of glycosylation 1b
Parent terms: is a congenital disorder of glycosylation type I; is a autosomal recessive disease
Evidence codes: ISO sequence orthology

Genes annotated directly (1):
- Mpi (mannose phosphate isomerase): ISO from CTD; ISO from OMIM; ISO from ClinVar PMID:10484808
